Gene set: OCIAML5 HAEMATOPOIETIC AND LYMPHOID TISSUE TenPx29
Species: Homo sapiens
Database: Enrichr library CCLE Proteomics 2020
Set type: proteins with high abundance in a cell line or tissue by mass spectrometry
Resource: https://portals.broadinstitute.org/ccle

Genes (934):
FCGR2A, GIT2, RGL1, SNX2, FAU, STAU2, SMARCAL1, BCL11A, RGS18, CD96, GOLGA8H, ANKRD44, OTULINL, RGS14, PPP2R2B, PCTP, ARL14EP, SNAPIN, INVS, SH3BGRL, CEP85, SSH2, DNAJC8, OTUD4, RIN3,
CA2, SIPA1, GIGYF1, CRTC2, ZSCAN31, PAG1, ZNF408, ALYREF, CAMKK2, GPATCH2L, EGLN1, SS18L2, ARL8B, NCF1B, MAP4K1, PFN1, SRSF10, ADI1, NELFA, F13A1, PIK3CD, IMPDH1, HNRNPA1, C15orf40, HAAO,
MICAL1, EMILIN2, PKN1, LRSAM1, PLEKHA2, NSL1, PRRC2A, CD93, ZNF8, MLLT10, ZNF668, RPL21, HCLS1, NCF2, ASAP1, PIK3CG, NFATC1, DENND1C, SEC31A, CASP1, SLBP, APOBR, UBE2D4, ABRAXAS2, STAT5A,
PTRHD1, CD38, PDCD4, CDC37, ZNF407, EIF2B5, BLOC1S2, SIGLEC5, ABI1, WNK1, BID, POLD3, IPCEF1, NEK3, RPS12, RPS21, CCDC15, PSMD9, SYK, IBTK, CHTOP, TMPO, IL16, TRIM31, LAP3,
MIF4GD, HDGF, PNP, COMMD5, SCAF4, HDAC4, KLHL29, WASHC2A, CAPZA1, CDKN2AIP, MCM7, GPHN, CPAP, PCNP, OTUD6B, DENND1A, PPFIBP2, SNRPC, PPP6C, DDI2, ZC3H12A, RNASE2, CHST10, RIPK3, NFE2,
LIMD1, DPF3, ARHGAP9, PXK, HVCN1, DOCK2, RFESD, CASP4, DNAH9, HDAC8, SRSF3, TXNDC9, ZNF433, ARHGEF1, IRF5, CD48, SHARPIN, RFXAP, ZNF670, IKZF1, CR1, PGK1, EIF2B4, CFL1, PLCB2,
GPATCH2, RIOX1, PFDN5, RNASET2, PSMA5, ALKBH8, ZNF524, AKIP1, C1orf174, MAPKAPK3, ING5, GPI, CASTOR1, RIT1, R3HCC1L, ASNSD1, GRB2, LZIC, SRSF11, DENND4A, AIMP1, CDC42SE1, ARHGDIB, CCDC50, RWDD4,
ZNF367, MED26, TPM4, CCS, KRT17, PLPBP, UBR7, NDUFA5, PARK7, IRF2BP2, BTF3L4, KCNK6, ADISSP, NDUFS4, STON1, FLI1, THUMPD2, LBR, XPO4, MAST4, LIAT1, BLOC1S5, HAUS6, TSLIG3C, FABP5,
ZNF195, SAMD1, INTS12, MATK, DUSP23, NEDD8-MDP1, MAPK10, BTF3, MYO1G, KDELR1, PEBP1, NFKBIE, DENND10, DNAJB1, CPNE3, MNDA, HMGB2, FCHSD2, ENSA, HK2, MKNK1, KLF16, CUEDC2, RIOK1, TIFA,
SAMSN1, SRSF1, RPS10P5, PCBP1, RCC2, ARNT, GIGYF2, PHLPP1, RCHY1, CEBPA, GON7, VAV1, NAA16, CREB1, RASGRP2, DPEP1, ZBTB1, ZUP1, DNAJC9, CIAO2B, SERBP1, MPP1, FKBPL, DCP1B, AGTPBP1,
RNASEH2C, VCPIP1, RPL18, ARHGAP25, DENND4B, ARPC1B, CHMP4A, CCDC150, HNRNPU, ZNF22, RPS27A, MZT1, ERG, PTPRC, PFDN1, NTPCR, ARHGEF18, GMFG, MYB, MAT2A, DOCK11, RPS10, MOB3A, ARHGAP15, RBAK,
CEBPE, SF1, CORO7, PYROXD1, COL23A1, ALS2, FAM53C, GPALPP1, ITSN2, PPIP5K2, GLRX3, GAK, PPIH, SGK3, ATXN7, GOLGA8Q, TIAL1, SERPINB8, IL17RA, ADSS2, HELZ, KHDRBS3, XPA, MAT2B, INPP5D,
DGKB, UPF3A, IRAK4, ZBED3, MAN2B1, COMMD9, DCK, CLIC6, ZEB2, CIAO3, EFHC1, LRCH3, LRMDA, ELP6, ENO1, UBE2N, PINX1, KDM5C, USP24, TRIM65, DOHH, RAPGEF6, TOMM5, CD69, SNX27,
ANKK1, INPP5B, RAVER1, TRIM22, COXFA4L2, GABPB2, SHOC2, DFFB, HDAC6, ARHGEF6, RPS3A, GPX1, RNF146, CNTRL, APIP, MAP1S, XYLT2, DDT, TRIM58, LRCH4, RAD23B, DOK3, BABAM1, C1orf52, PMF1-BGLAP,
KSR1, YJU2, PPIP5K1, ELAPOR2, POU2F2, PECAM1, PLCL1, MYO1F, RFX5, YOD1, KCNAB2, UROS, PRSS57, TBCEL, EEF2, SLX4IP, MAP4K2, NEK9, FYB1, LYST, SPN, DPH2, NFKB1, ABHD17B, ZC3H15,
KTI12, MAP7D1, CARD16, TRIR, TCEANC2, CCDC12, SWAP70, TRNAU1AP, URI1, MCMBP, LYPLA2, CORO1A, C9orf85, LENG9, CD33, WDR70, TCERG1, C19orf53, ARHGAP30, RNASEH2B, KDM3B, PPP1R3G, ADAT3, MIF, FHL3,
PYGL, LILRB4, HBS1L, STK26, NT5C2, MZT2A, CNST, SRP19, TRANK1, CFAP410, NELFE, CHD1L, SIGLEC6, PRPF3, VCF1, CCDC88B, NAGK, ZZEF1, PTPRE, MIS18BP1, EPM2A, LCP2, ABCB10, MEAF6, ZC3H4,
MYL12A, SMARCA2, DENND5A, STAP1, TUBGCP6, TUBG2, PPP1R11, CORO6, HIVEP3, MEF2D, TBC1D5, CELF2, AKNA, FBXO42, EML3, SYNGAP1, ZFP36L2, PPM1A, UBQLN3, PHF5A, EPB41L3, N4BP2, PIK3R1, LSP1, ABO,
ZMAT2, PLEKHO2, POLI, REPS1, ASXL1, CAT, SCAMP3, TLR9, HOXB4, RPAP1, GNA15, RABGAP1L, IRS2, STMN2, ARAP1, UBE2M, DOK2, RYBP, CDIN1, KAT8, TET2, CEP350, BIN2, FSAF1, RPL17,
CAMSAP1, DDX39A, PLD6, DGKZ, SS18, DNAJC7, FAM32A, RAC3, STING1, RBM12, DIS3L, ITGAX, HEBP2, PGLS, UBE2G1, TP53RK, SERF2, SF3B2, NDUFA2, NAA10, CEBPD, TOB1, ELP2, MAP2K7, TDG,
SGTA, MCM10, CSK, SP1, MRI1, DBNL, PAPOLA, TAF12, SASH3, HYPK, PARVG, YBX1, PYGO1, CCDC174, SPART, ZC3H6, CEP170, RNF113A, IFI44L, FLYWCH2, PSTPIP2, RPE, EDF1, GPSM3, CTIF,
PGAM1, RPL13A, CSRP3, WDSUB1, SMG5, ADGRE2, GFI1, PRDX2, VPS37A, FOSL2, NUBP1, PRCC, UBE2Q1, TPM3, NBEAL2, EEF1D, COQ8A, PFDN6, RAD23A, NOAZFP, DIAPH1, CHMP1A, CD84, ZBTB34, SHFL,
CFAP97, SF3A2, HGF, UCK2, FGD3, BORCS7, GCA, RPL14, NFATC3, R3HCC1, NAA15, TAF15, RAPGEF1, LSM4, POLK, ADA2, ANKRD46, COMMD6, SNX25, PDRG1, ACTR3, HLA-DRB4, NDUFA8, RNH1, TANGO2,
ELP3, MAFG, BTK, PIKFYVE, IAH1, RILPL2, FGFRL1, RNPEP, KDM4B, WASF2, ACTR2, MAPK12, AKAP8, FCHO1, ALDOA, CBL, SCAF11, PRKRA, PIK3R2, HYLS1, TRAF3IP3, PTPN6, WBP4, IKBKG, TBC1D2B,
PIK3AP1, BRD3, DUSP9, CD180, HPS1, HDAC5, DEF6, DENND3, CEBPG, PM20D2, EEF1A1P5, HHEX, RABIF, MND1, MBNL1, DUSP12, RPA1, MYCN, UBA52, RPS17, TATDN1, AKR7A2, KIAA0930, ADAT2, DTWD2,
VEZF1, HBG2, LAT2, PASK, ARHGAP17, CD34, NEU3, PLD4, SIK3, DEPDC7, RCSD1, MGMT, YDJC, DDX3Y, PSPC1, THOC3, TDP1, BAP18, MPI, HSPB1, RPS29, NCKAP1L, RANBP3, GEN1, WDR35,
DTNBP1, ACTMAP, OXR1, CIAPIN1, HDDC2, MTRFR, NCOR1, ZC3H11A, CTSZ, APEX1, RPS15, WASH2P, RAB44, LYSMD2, ABRACL, STX10, PTPN18, PGM2, ZC3H10, GMFB, SMAP2, NADK, DR1, CCDC124, NUDCD2,
BOLA1, SCNM1, EVL, TSC22D4, TRERF1, WDR37, NSMAF, STMN4, CNOT3, ZNF623, PALM, IRF8, GRK6, GNG10, ZYX, SYF2, SERPINB1, TOP2B, MAP7D3, BLOC1S3, CRACR2A, ZMAT5, SLC2A2, TMEM160, WIPF1,
C16orf86, NINL, SH3KBP1, NAA38, ZNF76, METTL26, BRSK2, FES, SAP130, RAB37, SRRM1, RPS5, GFRA2, TSLIG2, NCK2, BLOC1S4, CCDC22, UBE2V2, AK2, MAPKAPK2, TTC39C, CRKL, RNF17, TIMM17A, MTSS1,
RPS28, EIF4E3, CCP110, LIMD2, DUSP3, TBCB, ELP4, SMNDC1, NDUFC1, SZRD1, TAL1, ELMO1, SNUPN, MYCBP2, ITGB2, HNRNPD, KDM3A, METAP1, BLTP3B, TPK1, NCF4, BLOC1S6, PFDN2, COX5A, CHTF8,
ARPP19, FKBP3, NFYA, SNRPG, TENT2, RBL1, COMMD3, SFMBT2, ZFAND1, RIPK2, RGS10, SDCCAG8, MRPS18C, CD7, ARID3A, RPL31, HPGDS, PRG2, RUFY1, RHOG, LCP1, THAP1, OSTF1, DPYD, DPF2,
DUS3L, SPI1, SIRT6, MSL1, CDK18, RABGGTA, BRD4, ZCCHC9, FAM107B, EIF3M, SDHB, UBQLN4, GRK2, TNS1, JMY, ARPC3, IFRD2, C1orf50, UPF2, PAN3, DPF1, KBTBD11, RPGR, TPD52, EIPR1,
GALK1, PIN1, SLC2A5, HEBP1, MAPK8, TUBGCP2, CBFA2T3, CWC27, PSTPIP1, SSNA1, NOS3, TAGLN2, C4orf33, ZNF516, RPL36, SMYD3, GIPC3, ZKSCAN4, TRMT10A, ITGAL, PPP6R1, CCDC9, TATDN2, STMN1, NUDT18,
DOCK8, ROS1, TEPSIN, MAPK9, PRAM1, HABP2, BIRC7, PRRC2C, KHDC4, GMIP, TSEN54, NHSL2, FSD1L, FDPS, POLD1, ZNF706, NUDT5, KIAA1328, SATB1, XPNPEP1, TRAPPC5, NR2C2AP, POLE4, CD300A, CLEC11A,
RABEP1, TESK1, PLEK, MBD4, GAMT, ZC3HAV1, UBXN2B, FUS, PARP10, GGACT, CARD6, CCDC92, PRKCD, HCK, ZNF414, UBL7, TPRKB, PTPN7, KIAA1143, CENPC, ZC3HAV1L, RPL19, ARPC4, ENO3, APAF1,
IGHM, H2AC4, ZNF787, NCK1, SPAG7, C11orf96, POLD2, PTK2B, SH3BP2, TRAF3, SNW1, MSL2, RASAL3, ARRB2, NSRP1, PPP2R2D, THOP1, MTAP, SAXO6, MID1IP1, ADSS1, CGGBP1, LYN, BAHD1, CACYBP,
CRLF3, FMNL1, SLAIN2, METTL3, CHCHD7, PYM1, RCAN1, RPL7A, PPID, ALKBH3, BLMH, FCF1, ARHGAP45, MRTFA, FBXW9, ASPSCR1, ZNG1B, RFLNB, WDFY4, CYRIB, VBP1, ADGRL3, ZNF207, C2orf68, HNRNPAB,
CNPY3, TBC1D1, RNASEH2A, TRIM16, HMGB1, PTPN22, EIF3A, STAT5B, CTDP1
